Organism: Homo sapiens
Source: miEAA, KEGG mature

microRNAs (1402):
hsa-miR-3692-5p, hsa-miR-766-3p, hsa-miR-6773-5p, hsa-miR-181a-2-3p, hsa-miR-3150b-3p, hsa-miR-567, hsa-miR-4654, hsa-miR-4268, hsa-miR-6790-3p, hsa-miR-3128, hsa-miR-3190-5p, hsa-miR-4791, hsa-miR-7-5p, hsa-miR-6881-3p, hsa-miR-29c-3p, hsa-miR-4253, hsa-miR-6127, hsa-miR-211-3p, hsa-miR-708-3p, hsa-miR-518c-5p, hsa-miR-522-5p, hsa-miR-4666b, hsa-miR-15a-5p, hsa-miR-1909-3p, hsa-miR-130b-5p,
hsa-miR-671-5p, hsa-miR-30c-2-3p, hsa-miR-1205, hsa-miR-3620-5p, hsa-miR-3165, hsa-miR-4745-5p, hsa-miR-4740-3p, hsa-miR-6765-3p, hsa-miR-424-5p, hsa-miR-29a-3p, hsa-miR-25-3p, hsa-miR-520a-3p, hsa-miR-3677-5p, hsa-miR-6728-5p, hsa-miR-323a-3p, hsa-miR-183-3p, hsa-miR-6780a-5p, hsa-miR-3064-5p, hsa-miR-6780a-3p, hsa-miR-5787, hsa-miR-6779-5p, hsa-miR-155-5p, hsa-miR-7847-3p, hsa-miR-4430, hsa-miR-767-5p,
hsa-miR-4516, hsa-miR-3616-5p, hsa-miR-5007-5p, hsa-miR-146b-5p, hsa-miR-556-5p, hsa-miR-483-3p, hsa-miR-646, hsa-miR-6821-3p, hsa-miR-491-5p, hsa-miR-3180, hsa-miR-124-3p, hsa-miR-4467, hsa-miR-423-5p, hsa-miR-4315, hsa-miR-4723-3p, hsa-miR-5000-3p, hsa-miR-7156-5p, hsa-miR-548ay-5p, hsa-miR-4537, hsa-miR-509-3-5p, hsa-miR-4723-5p, hsa-miR-516a-3p, hsa-miR-665, hsa-miR-4488, hsa-miR-3606-3p,
hsa-miR-24-2-5p, hsa-miR-6510-5p, hsa-miR-7845-5p, hsa-miR-2681-3p, hsa-miR-4762-3p, hsa-miR-151a-5p, hsa-miR-204-5p, hsa-miR-2276-5p, hsa-miR-942-3p, hsa-miR-6867-5p, hsa-miR-365a-3p, hsa-miR-4748, hsa-miR-4302, hsa-miR-512-3p, hsa-miR-548am-5p, hsa-miR-200a-3p, hsa-miR-3659, hsa-miR-548aq-5p, hsa-miR-1207-5p, hsa-miR-548k, hsa-miR-802, hsa-miR-331-3p, hsa-miR-548w, hsa-miR-365b-3p, hsa-miR-6830-5p,
hsa-miR-1255a, hsa-miR-4490, hsa-miR-3605-5p, hsa-miR-610, hsa-miR-3160-5p, hsa-miR-4433a-3p, hsa-miR-5187-5p, hsa-miR-6503-3p, hsa-miR-4716-3p, hsa-miR-448, hsa-miR-3192-5p, hsa-miR-552-5p, hsa-let-7g-5p, hsa-miR-451a, hsa-miR-4727-3p, hsa-miR-6751-3p, hsa-miR-548o-5p, hsa-miR-4326, hsa-miR-5001-5p, hsa-miR-4424, hsa-miR-7155-3p, hsa-miR-875-5p, hsa-miR-6826-5p, hsa-miR-6803-5p, hsa-miR-1908-5p,
hsa-miR-4697-3p, hsa-miR-6729-3p, hsa-miR-218-5p, hsa-miR-1260b, hsa-miR-5192, hsa-miR-4769-5p, hsa-miR-3144-3p, hsa-miR-3159, hsa-miR-154-3p, hsa-miR-376a-5p, hsa-miR-7-1-3p, hsa-miR-21-3p, hsa-miR-383-3p, hsa-miR-4470, hsa-miR-6509-3p, hsa-miR-124-5p, hsa-miR-371b-3p, hsa-miR-1252-5p, hsa-miR-155-3p, hsa-miR-486-5p, hsa-miR-4648, hsa-miR-8076, hsa-miR-576-5p, hsa-miR-153-3p, hsa-miR-6791-5p,
hsa-miR-1226-5p, hsa-miR-6864-3p, hsa-miR-6727-3p, hsa-miR-548h-5p, hsa-miR-548b-3p, hsa-miR-494-3p, hsa-miR-3924, hsa-miR-517-5p, hsa-miR-494-5p, hsa-miR-4647, hsa-miR-3913-5p, hsa-miR-3929, hsa-miR-518c-3p, hsa-miR-3662, hsa-miR-2682-5p, hsa-miR-5681b, hsa-miR-1972, hsa-miR-2054, hsa-miR-6891-5p, hsa-miR-21-5p, hsa-miR-513a-3p, hsa-miR-548j-3p, hsa-miR-541-3p, hsa-miR-524-5p, hsa-miR-4695-3p,
hsa-miR-106a-3p, hsa-miR-6515-5p, hsa-miR-4747-5p, hsa-miR-18a-5p, hsa-miR-548j-5p, hsa-miR-589-5p, hsa-miR-216b-3p, hsa-miR-570-5p, hsa-miR-573, hsa-miR-3163, hsa-miR-6767-3p, hsa-miR-6833-5p, hsa-miR-523-5p, hsa-miR-6847-3p, hsa-miR-6736-5p, hsa-miR-329-5p, hsa-miR-1538, hsa-miR-604, hsa-miR-146a-3p, hsa-miR-143-5p, hsa-miR-346, hsa-miR-7856-5p, hsa-miR-613, hsa-miR-6786-5p, hsa-miR-3925-3p,
hsa-miR-320b, hsa-miR-520b-3p, hsa-miR-28-5p, hsa-miR-4753-3p, hsa-miR-5187-3p, hsa-miR-4510, hsa-miR-6824-5p, hsa-miR-4793-5p, hsa-miR-4515, hsa-miR-326, hsa-miR-499b-3p, hsa-miR-4789-5p, hsa-miR-223-3p, hsa-miR-6877-5p, hsa-miR-4786-5p, hsa-miR-6866-5p, hsa-miR-32-5p, hsa-miR-4725-5p, hsa-miR-23b-5p, hsa-miR-6506-5p, hsa-miR-3187-3p, hsa-miR-26a-1-3p, hsa-miR-6865-5p, hsa-miR-6499-3p, hsa-miR-6783-5p,
hsa-miR-3927-5p, hsa-miR-296-3p, hsa-miR-4717-5p, hsa-miR-224-5p, hsa-miR-8089, hsa-miR-548au-3p, hsa-miR-2392, hsa-miR-4297, hsa-miR-1237-5p, hsa-miR-3065-5p, hsa-miR-7977, hsa-miR-138-5p, hsa-miR-6857-5p, hsa-miR-3622b-3p, hsa-miR-612, hsa-miR-6777-3p, hsa-miR-152-3p, hsa-miR-532-3p, hsa-miR-450b-3p, hsa-miR-4280, hsa-miR-4667-5p, hsa-miR-3188, hsa-miR-6856-3p, hsa-miR-3609, hsa-miR-7110-5p,
hsa-miR-221-3p, hsa-miR-4506, hsa-miR-3156-3p, hsa-miR-7107-5p, hsa-miR-6894-5p, hsa-miR-1285-5p, hsa-miR-6801-3p, hsa-miR-5584-5p, hsa-miR-6813-5p, hsa-miR-6796-3p, hsa-miR-6808-3p, hsa-miR-3678-5p, hsa-miR-576-3p, hsa-miR-3143, hsa-miR-1285-3p, hsa-miR-642a-5p, hsa-miR-1291, hsa-miR-4254, hsa-miR-493-3p, hsa-miR-642b-3p, hsa-miR-4795-5p, hsa-miR-569, hsa-miR-483-5p, hsa-miR-5186, hsa-miR-27b-3p,
hsa-miR-1238-5p, hsa-miR-6785-5p, hsa-miR-492, hsa-miR-144-3p, hsa-miR-6734-5p, hsa-miR-595, hsa-miR-6824-3p, hsa-miR-1281, hsa-miR-5089-3p, hsa-miR-6859-5p, hsa-miR-935, hsa-miR-378b, hsa-miR-5589-5p, hsa-miR-6758-3p, hsa-miR-6832-5p, hsa-miR-191-5p, hsa-miR-1273h-5p, hsa-miR-4486, hsa-miR-30a-5p, hsa-miR-1343-3p, hsa-miR-6780b-5p, hsa-miR-6088, hsa-miR-761, hsa-miR-6845-3p, hsa-miR-466,
hsa-miR-298, hsa-miR-33a-5p, hsa-miR-6822-3p, hsa-miR-631, hsa-miR-526a-5p, hsa-miR-542-5p, hsa-miR-7155-5p, hsa-miR-3689c, hsa-miR-1302, hsa-miR-6500-3p, hsa-miR-8085, hsa-miR-514a-5p, hsa-miR-195-3p, hsa-miR-4323, hsa-miR-4443, hsa-miR-548ae-5p, hsa-miR-6834-5p, hsa-miR-200b-3p, hsa-miR-4694-3p, hsa-miR-6504-5p, hsa-miR-8057, hsa-miR-30e-3p, hsa-miR-3183, hsa-miR-6814-5p, hsa-miR-301a-3p,
hsa-miR-6886-5p, hsa-miR-888-3p, hsa-miR-16-2-3p, hsa-miR-6758-5p, hsa-miR-484, hsa-miR-140-5p, hsa-miR-4768-3p, hsa-miR-5008-3p, hsa-miR-4328, hsa-miR-125a-3p, hsa-miR-200c-3p, hsa-miR-520d-3p, hsa-miR-4700-3p, hsa-miR-937-5p, hsa-miR-3155b, hsa-miR-365b-5p, hsa-miR-4650-5p, hsa-miR-4763-3p, hsa-miR-5700, hsa-miR-4524b-3p, hsa-miR-7111-5p, hsa-miR-548s, hsa-miR-7113-3p, hsa-miR-551b-5p, hsa-miR-548as-3p,
hsa-miR-4454, hsa-miR-548a-5p, hsa-miR-599, hsa-miR-520c-5p, hsa-miR-7853-5p, hsa-miR-4706, hsa-miR-5196-5p, hsa-miR-4795-3p, hsa-miR-744-3p, hsa-miR-24-1-5p, hsa-miR-4499, hsa-miR-4722-3p, hsa-miR-1321, hsa-miR-1268b, hsa-miR-4770, hsa-miR-8082, hsa-miR-6788-5p, hsa-miR-545-5p, hsa-miR-4257, hsa-miR-647, hsa-miR-4739, hsa-miR-585-3p, hsa-miR-6797-5p, hsa-miR-6875-5p, hsa-miR-1245b-3p,
hsa-miR-193a-3p, hsa-miR-3907, hsa-miR-2861, hsa-miR-1262, hsa-miR-4753-5p, hsa-miR-210-3p, hsa-miR-5580-3p, hsa-miR-6789-5p, hsa-miR-6808-5p, hsa-miR-219b-3p, hsa-miR-6756-5p, hsa-miR-4524a-5p, hsa-miR-4519, hsa-miR-548as-5p, hsa-miR-4692, hsa-miR-19b-2-5p, hsa-miR-423-3p, hsa-miR-17-5p, hsa-miR-4464, hsa-miR-1267, hsa-miR-561-5p, hsa-miR-562, hsa-miR-299-5p, hsa-miR-548ar-5p, hsa-miR-378c,
hsa-miR-764, hsa-miR-515-5p, hsa-miR-205-3p, hsa-miR-1268a, hsa-miR-6799-5p, hsa-miR-374a-3p, hsa-miR-6890-3p, hsa-miR-3126-5p, hsa-miR-1257, hsa-miR-6846-3p, hsa-miR-432-3p, hsa-miR-103a-3p, hsa-miR-654-5p, hsa-miR-3130-3p, hsa-miR-4272, hsa-miR-4481, hsa-miR-433-3p, hsa-miR-548ac, hsa-miR-3065-3p, hsa-miR-151b, hsa-miR-497-3p, hsa-miR-548an, hsa-miR-450a-1-3p, hsa-miR-6765-5p, hsa-miR-489-3p,
hsa-miR-138-1-3p, hsa-miR-3129-5p, hsa-miR-1301-3p, hsa-miR-676-5p, hsa-miR-8071, hsa-miR-4282, hsa-miR-377-3p, hsa-miR-142-5p, hsa-miR-4675, hsa-miR-181c-5p, hsa-miR-3619-5p, hsa-let-7d-5p, hsa-miR-6866-3p, hsa-miR-378d, hsa-miR-106a-5p, hsa-miR-361-5p, hsa-miR-6870-5p, hsa-miR-8064, hsa-miR-449b-5p, hsa-miR-301b-5p, hsa-miR-3176, hsa-miR-6507-3p, hsa-miR-4797-5p, hsa-miR-6817-3p, hsa-miR-6739-5p,
hsa-miR-6856-5p, hsa-miR-548aj-3p, hsa-miR-7973, hsa-miR-3618, hsa-miR-382-5p, hsa-miR-6730-3p, hsa-miR-5190, hsa-miR-4677-3p, hsa-miR-4670-3p, hsa-miR-4735-3p, hsa-miR-638, hsa-miR-4435, hsa-miR-6722-3p, hsa-miR-5193, hsa-miR-4790-3p, hsa-miR-6810-5p, hsa-miR-4434, hsa-miR-4310, hsa-miR-873-3p, hsa-miR-2113, hsa-miR-6746-5p, hsa-miR-4715-3p, hsa-miR-5010-3p, hsa-miR-409-3p, hsa-miR-6733-5p,
hsa-miR-6829-5p, hsa-miR-6768-3p, hsa-miR-4690-5p, hsa-miR-4714-3p, hsa-miR-6771-3p, hsa-miR-6165, hsa-miR-1248, hsa-miR-4779, hsa-miR-3191-5p, hsa-miR-1296-5p, hsa-miR-132-5p, hsa-miR-218-1-3p, hsa-miR-3934-5p, hsa-miR-212-3p, hsa-miR-4301, hsa-miR-4656, hsa-miR-495-3p, hsa-miR-192-5p, hsa-miR-182-3p, hsa-miR-4283, hsa-miR-548au-5p, hsa-miR-20b-5p, hsa-miR-449b-3p, hsa-miR-214-5p, hsa-miR-296-5p,
hsa-miR-548ah-5p, hsa-miR-6737-3p, hsa-miR-1470, hsa-miR-197-3p, hsa-miR-15b-5p, hsa-miR-4263, hsa-miR-6786-3p, hsa-miR-302c-3p, hsa-miR-302f, hsa-miR-627-3p, hsa-miR-6513-5p, hsa-miR-873-5p, hsa-miR-6883-3p, hsa-miR-3127-5p, hsa-miR-512-5p, hsa-miR-30b-5p, hsa-miR-4646-5p, hsa-miR-548ag, hsa-miR-5693, hsa-miR-624-5p, hsa-miR-217-5p, hsa-miR-4286, hsa-miR-92a-1-5p, hsa-miR-6082, hsa-miR-582-5p,
hsa-miR-6804-5p, hsa-miR-3119, hsa-miR-186-3p, hsa-miR-486-3p, hsa-miR-30a-3p, hsa-miR-513b-3p, hsa-miR-29b-3p, hsa-miR-548av-5p, hsa-miR-4668-5p, hsa-miR-6764-3p, hsa-miR-203a-3p, hsa-miR-650, hsa-miR-6867-3p, hsa-miR-6883-5p, hsa-miR-216b-5p, hsa-miR-1202, hsa-miR-4713-3p, hsa-miR-28-3p, hsa-miR-634, hsa-miR-454-3p, hsa-miR-99b-5p, hsa-miR-4504, hsa-miR-5684, hsa-miR-1233-5p, hsa-miR-1307-3p,
hsa-miR-5683, hsa-miR-5685, hsa-miR-382-3p, hsa-miR-4427, hsa-miR-6747-3p, hsa-miR-497-5p, hsa-miR-3154, hsa-miR-718, hsa-miR-4697-5p, hsa-miR-944, hsa-miR-19b-1-5p, hsa-miR-206, hsa-miR-4745-3p, hsa-miR-410-3p, hsa-miR-4653-5p, hsa-miR-3614-5p, hsa-miR-196b-3p, hsa-miR-520h, hsa-let-7b-5p, hsa-miR-1539, hsa-miR-4638-5p, hsa-miR-1200, hsa-miR-6760-5p, hsa-miR-4652-5p, hsa-miR-6807-5p,
hsa-miR-429, hsa-miR-5591-3p, hsa-miR-495-5p, hsa-miR-26a-2-3p, hsa-miR-320c, hsa-miR-3668, hsa-miR-3187-5p, hsa-miR-363-3p, hsa-miR-7160-3p, hsa-miR-3611, hsa-miR-6787-5p, hsa-miR-6821-5p, hsa-miR-29a-5p, hsa-miR-320a-3p, hsa-miR-7113-5p, hsa-miR-1288-5p, hsa-miR-34c-5p, hsa-miR-934, hsa-miR-101-3p, hsa-miR-889-3p, hsa-miR-6777-5p, hsa-miR-3184-3p, hsa-miR-134-5p, hsa-miR-6880-5p, hsa-miR-23a-5p,
hsa-miR-3919, hsa-miR-6792-3p, hsa-miR-107, hsa-miR-548ab, hsa-miR-4662b, hsa-miR-6832-3p, hsa-miR-363-5p, hsa-miR-6764-5p, hsa-miR-4476, hsa-miR-513c-5p, hsa-miR-211-5p, hsa-miR-3667-3p, hsa-miR-1292-5p, hsa-miR-7106-5p, hsa-miR-571, hsa-miR-6889-5p, hsa-miR-615-3p, hsa-miR-302a-3p, hsa-miR-19a-3p, hsa-miR-1296-3p, hsa-miR-98-3p, hsa-miR-33b-5p, hsa-miR-3612, hsa-miR-765, hsa-miR-3157-5p,
hsa-miR-593-3p, hsa-miR-92b-3p, hsa-let-7c-3p, hsa-miR-6884-5p, hsa-miR-5586-5p, hsa-miR-6778-3p, hsa-miR-6794-5p, hsa-miR-2110, hsa-miR-5698, hsa-miR-6860, hsa-miR-548z, hsa-miR-3074-3p, hsa-miR-3690, hsa-miR-4252, hsa-miR-3937, hsa-miR-1255b-5p, hsa-miR-3140-3p, hsa-miR-4772-3p, hsa-miR-4685-3p, hsa-miR-323b-5p, hsa-miR-4747-3p, hsa-miR-5585-5p, hsa-miR-5694, hsa-miR-4742-3p, hsa-miR-519e-5p,
hsa-miR-30c-5p, hsa-miR-544a, hsa-miR-151a-3p, hsa-miR-122-5p, hsa-miR-6516-3p, hsa-miR-372-3p, hsa-miR-1910-3p, hsa-miR-3133, hsa-miR-1227-5p, hsa-miR-3934-3p, hsa-miR-122-3p, hsa-miR-670-3p, hsa-miR-4689, hsa-miR-4639-3p, hsa-miR-6730-5p, hsa-miR-8080, hsa-miR-5094, hsa-miR-4651, hsa-miR-1244, hsa-miR-1-3p, hsa-miR-6829-3p, hsa-miR-4279, hsa-miR-548ap-5p, hsa-miR-1225-3p, hsa-miR-135b-5p,
hsa-miR-3125, hsa-miR-196b-5p, hsa-miR-378g, hsa-miR-549a-3p, hsa-miR-545-3p, hsa-miR-7154-3p, hsa-miR-769-5p, hsa-miR-1227-3p, hsa-miR-150-3p, hsa-miR-6842-5p, hsa-miR-518d-5p, hsa-miR-4731-5p, hsa-miR-6859-3p, hsa-miR-3616-3p, hsa-miR-1226-3p, hsa-miR-6781-5p, hsa-miR-3190-3p, hsa-miR-330-3p, hsa-miR-548am-3p, hsa-miR-4317, hsa-miR-2117, hsa-miR-6891-3p, hsa-miR-6831-5p, hsa-miR-513a-5p, hsa-miR-485-3p,
hsa-miR-6074, hsa-miR-4762-5p, hsa-miR-4524b-5p, hsa-miR-3925-5p, hsa-miR-3135b, hsa-miR-4436a, hsa-miR-5008-5p, hsa-miR-181b-5p, hsa-miR-496, hsa-miR-26a-5p, hsa-miR-516b-3p, hsa-miR-4487, hsa-miR-548l, hsa-miR-519b-3p, hsa-miR-7109-3p, hsa-miR-3121-3p, hsa-miR-586, hsa-miR-519a-5p, hsa-miR-6134, hsa-miR-335-5p, hsa-miR-6887-5p, hsa-miR-3911, hsa-miR-744-5p, hsa-miR-130a-5p, hsa-miR-3179,
hsa-miR-184, hsa-miR-4685-5p, hsa-miR-922, hsa-miR-526b-3p, hsa-miR-3157-3p, hsa-miR-374b-5p, hsa-miR-199b-5p, hsa-miR-23b-3p, hsa-miR-6085, hsa-miR-589-3p, hsa-miR-10b-5p, hsa-miR-4653-3p, hsa-miR-3074-5p, hsa-miR-629-3p, hsa-miR-891a-3p, hsa-miR-5197-3p, hsa-miR-130a-3p, hsa-miR-3196, hsa-miR-4447, hsa-miR-6757-3p, hsa-miR-2277-3p, hsa-miR-652-5p, hsa-miR-3622b-5p, hsa-miR-1322, hsa-miR-4764-5p,
hsa-miR-1-5p, hsa-miR-3689d, hsa-miR-500b-3p, hsa-miR-22-5p, hsa-miR-4701-5p, hsa-miR-30c-1-3p, hsa-miR-4682, hsa-miR-193b-5p, hsa-miR-3921, hsa-miR-3529-3p, hsa-miR-3134, hsa-miR-383-5p, hsa-miR-6516-5p, hsa-miR-6754-5p, hsa-miR-542-3p, hsa-miR-4472, hsa-miR-4781-3p, hsa-miR-6805-5p, hsa-miR-3941, hsa-miR-375-3p, hsa-miR-7110-3p, hsa-miR-6742-3p, hsa-miR-1260a, hsa-miR-3926, hsa-miR-99a-5p,
hsa-miR-4632-3p, hsa-miR-4799-5p, hsa-miR-3649, hsa-miR-4324, hsa-miR-4677-5p, hsa-miR-6783-3p, hsa-miR-4295, hsa-miR-4475, hsa-miR-190b-5p, hsa-miR-766-5p, hsa-miR-374a-5p, hsa-miR-188-5p, hsa-miR-6752-3p, hsa-miR-3148, hsa-miR-4662a-5p, hsa-miR-186-5p, hsa-miR-6869-5p, hsa-miR-450a-2-3p, hsa-miR-200a-5p, hsa-miR-422a, hsa-miR-519c-5p, hsa-miR-7112-5p, hsa-miR-452-5p, hsa-miR-4426, hsa-miR-4517,
hsa-miR-367-3p, hsa-miR-6795-5p, hsa-miR-338-3p, hsa-miR-6762-3p, hsa-miR-330-5p, hsa-miR-215-5p, hsa-miR-2278, hsa-miR-6838-5p, hsa-miR-93-3p, hsa-miR-185-5p, hsa-miR-6810-3p, hsa-miR-5006-5p, hsa-miR-92b-5p, hsa-miR-4660, hsa-miR-541-5p, hsa-miR-192-3p, hsa-miR-6851-5p, hsa-miR-2115-5p, hsa-miR-455-3p, hsa-miR-96-3p, hsa-miR-6852-3p, hsa-miR-3614-3p, hsa-miR-3116, hsa-miR-25-5p, hsa-miR-4667-3p,
hsa-miR-4761-3p, hsa-miR-548c-3p, hsa-miR-4781-5p, hsa-miR-181b-2-3p, hsa-miR-4525, hsa-miR-3122, hsa-miR-4732-5p, hsa-miR-663a, hsa-miR-185-3p, hsa-miR-6755-5p, hsa-miR-548d-5p, hsa-miR-588, hsa-miR-6512-3p, hsa-miR-516a-5p, hsa-miR-3650, hsa-miR-877-5p, hsa-miR-1277-5p, hsa-miR-6854-5p, hsa-miR-378i, hsa-miR-219a-5p, hsa-miR-2909, hsa-miR-4726-3p, hsa-miR-6736-3p, hsa-miR-1915-3p, hsa-miR-302e,
hsa-miR-577, hsa-miR-125b-1-3p, hsa-miR-17-3p, hsa-miR-4534, hsa-miR-548ax, hsa-miR-6515-3p, hsa-miR-3170, hsa-miR-6862-5p, hsa-miR-181a-5p, hsa-miR-369-3p, hsa-miR-642a-3p, hsa-miR-377-5p, hsa-miR-328-3p, hsa-miR-6789-3p, hsa-miR-500a-3p, hsa-miR-4533, hsa-miR-328-5p, hsa-miR-4721, hsa-miR-135a-5p, hsa-miR-373-3p, hsa-miR-34a-5p, hsa-miR-19b-3p, hsa-miR-6885-3p, hsa-miR-4784, hsa-miR-5582-5p,
hsa-miR-3909, hsa-let-7f-5p, hsa-miR-4530, hsa-miR-626, hsa-miR-924, hsa-miR-6852-5p, hsa-miR-4273, hsa-miR-642b-5p, hsa-miR-1306-5p, hsa-miR-18b-3p, hsa-miR-3689b-3p, hsa-miR-222-3p, hsa-miR-558, hsa-miR-1207-3p, hsa-miR-139-5p, hsa-miR-4418, hsa-miR-6815-3p, hsa-miR-5189-5p, hsa-miR-4704-3p, hsa-miR-4448, hsa-miR-216a-5p, hsa-miR-449c-5p, hsa-miR-513c-3p, hsa-miR-93-5p, hsa-miR-4639-5p,
hsa-miR-6893-3p, hsa-miR-24-3p, hsa-miR-3972, hsa-miR-7515, hsa-miR-300, hsa-miR-2467-3p, hsa-miR-5585-3p, hsa-miR-3139, hsa-miR-198, hsa-miR-6825-5p, hsa-miR-5089-5p, hsa-miR-3665, hsa-miR-4749-5p, hsa-miR-30e-5p, hsa-miR-6809-3p, hsa-miR-6848-5p, hsa-miR-8063, hsa-miR-1275, hsa-miR-1914-5p, hsa-miR-1249-5p, hsa-miR-4463, hsa-miR-4313, hsa-miR-6798-5p, hsa-miR-1234-3p, hsa-miR-3201,
hsa-miR-449a, hsa-miR-4261, hsa-miR-149-3p, hsa-miR-98-5p, hsa-miR-4287, hsa-miR-4700-5p, hsa-miR-7150, hsa-miR-3144-5p, hsa-miR-6873-5p, hsa-miR-6868-3p, hsa-miR-3945, hsa-miR-6823-5p, hsa-miR-9-3p, hsa-miR-4316, hsa-miR-6749-3p, hsa-miR-630, hsa-miR-3689a-3p, hsa-miR-5011-5p, hsa-miR-6828-5p, hsa-miR-1912-3p, hsa-miR-4736, hsa-miR-133a-3p, hsa-miR-4774-5p, hsa-miR-7114-5p, hsa-miR-4796-3p,
hsa-miR-6732-5p, hsa-miR-8485, hsa-miR-1199-3p, hsa-miR-5196-3p, hsa-miR-425-5p, hsa-miR-640, hsa-miR-6844, hsa-miR-6882-5p, hsa-miR-7161-5p, hsa-miR-140-3p, hsa-miR-205-5p, hsa-miR-4505, hsa-miR-544b, hsa-miR-362-3p, hsa-miR-190a-5p, hsa-miR-129-5p, hsa-miR-548bb-5p, hsa-miR-6772-3p, hsa-miR-4744, hsa-miR-181d-5p, hsa-miR-4509, hsa-miR-598-3p, hsa-miR-34a-3p, hsa-miR-6731-5p, hsa-miR-3688-3p,
hsa-miR-6133, hsa-miR-7152-5p, hsa-miR-622, hsa-miR-5003-5p, hsa-miR-302b-3p, hsa-miR-568, hsa-miR-4758-5p, hsa-miR-548ad-5p, hsa-miR-4492, hsa-miR-1247-3p, hsa-miR-3913-3p, hsa-miR-6739-3p, hsa-miR-3922-3p, hsa-miR-4267, hsa-miR-6130, hsa-miR-6720-5p, hsa-miR-27a-3p, hsa-miR-4695-5p, hsa-miR-370-5p, hsa-miR-4436b-5p, hsa-miR-1286, hsa-miR-148a-3p, hsa-miR-4710, hsa-miR-3678-3p, hsa-miR-324-3p,
hsa-miR-6734-3p, hsa-miR-4469, hsa-miR-141-3p, hsa-miR-4306, hsa-miR-6514-3p, hsa-miR-100-5p, hsa-miR-603, hsa-miR-3136-3p, hsa-miR-190a-3p, hsa-miR-324-5p, hsa-miR-939-3p, hsa-miR-196a-5p, hsa-miR-514b-5p, hsa-miR-6893-5p, hsa-miR-548i, hsa-miR-6124, hsa-miR-6770-3p, hsa-miR-297, hsa-miR-762, hsa-miR-378a-5p, hsa-miR-499a-3p, hsa-miR-1224-3p, hsa-miR-4690-3p, hsa-miR-658, hsa-miR-4755-3p,
hsa-miR-8055, hsa-miR-548y, hsa-miR-3682-5p, hsa-miR-139-3p, hsa-miR-301b-3p, hsa-miR-30d-5p, hsa-miR-199b-3p, hsa-miR-214-3p, hsa-miR-6839-3p, hsa-miR-7160-5p, hsa-miR-3658, hsa-miR-6855-5p, hsa-miR-320e, hsa-miR-6724-5p, hsa-miR-4686, hsa-miR-548av-3p, hsa-miR-4441, hsa-miR-18a-3p, hsa-miR-564, hsa-miR-148a-5p, hsa-miR-584-5p, hsa-miR-8074, hsa-miR-6806-5p, hsa-miR-769-3p, hsa-miR-4708-5p,
hsa-miR-6888-5p, hsa-miR-126-5p, hsa-miR-3123, hsa-miR-7851-3p, hsa-miR-5197-5p, hsa-miR-144-5p, hsa-miR-148b-3p, hsa-miR-7109-5p, hsa-miR-29b-1-5p, hsa-miR-143-3p, hsa-miR-485-5p, hsa-miR-548c-5p, hsa-miR-487a-3p, hsa-miR-4698, hsa-miR-7162-3p, hsa-miR-6766-5p, hsa-miR-4645-3p, hsa-miR-4643, hsa-miR-365a-5p, hsa-miR-4642, hsa-miR-2276-3p, hsa-miR-4478, hsa-miR-30b-3p, hsa-miR-625-3p, hsa-miR-92a-2-5p,
hsa-miR-6733-3p, hsa-miR-128-3p, hsa-miR-26b-5p, hsa-miR-519a-3p, hsa-miR-607, hsa-miR-4314, hsa-miR-608, hsa-miR-4663, hsa-miR-4757-3p, hsa-miR-3661, hsa-miR-125a-5p, hsa-miR-6504-3p, hsa-miR-548bb-3p, hsa-miR-8054, hsa-miR-628-5p, hsa-miR-509-5p, hsa-miR-7157-3p, hsa-miR-519b-5p, hsa-miR-3674, hsa-miR-6751-5p, hsa-miR-9500, hsa-miR-340-5p, hsa-miR-4276, hsa-miR-3664-5p, hsa-miR-4330,
hsa-miR-183-5p, hsa-miR-4466, hsa-miR-6745, hsa-miR-6876-5p, hsa-miR-6811-3p, hsa-miR-3664-3p, hsa-miR-550a-3p, hsa-miR-6743-5p, hsa-miR-5001-3p, hsa-miR-4691-3p, hsa-miR-4722-5p, hsa-miR-9-5p, hsa-miR-4536-3p, hsa-miR-548x-3p, hsa-miR-6801-5p, hsa-miR-708-5p, hsa-miR-371a-3p, hsa-miR-548ai, hsa-let-7c-5p, hsa-miR-6807-3p, hsa-miR-520f-5p, hsa-miR-204-3p, hsa-miR-302d-3p, hsa-miR-451b, hsa-miR-96-5p,
hsa-miR-490-5p, hsa-miR-4514, hsa-miR-4289, hsa-miR-6721-5p, hsa-miR-6079, hsa-miR-378h, hsa-miR-4482-3p, hsa-miR-548ah-3p, hsa-miR-660-3p, hsa-miR-4420, hsa-miR-146a-5p, hsa-miR-181b-3p, hsa-miR-5692a, hsa-miR-6507-5p, hsa-miR-6757-5p, hsa-miR-10a-5p, hsa-miR-520d-5p, hsa-miR-1228-3p, hsa-miR-1199-5p, hsa-miR-34b-3p, hsa-miR-3153, hsa-miR-4711-5p, hsa-miR-1908-3p, hsa-miR-20a-5p, hsa-miR-6842-3p,
hsa-miR-3613-3p, hsa-miR-376a-3p, hsa-miR-3173-3p, hsa-miR-5702, hsa-miR-548u, hsa-miR-5195-5p, hsa-miR-4699-3p, hsa-miR-574-3p, hsa-miR-3202, hsa-miR-153-5p, hsa-miR-1976, hsa-miR-1587, hsa-miR-498-5p, hsa-miR-6511a-5p, hsa-miR-4789-3p, hsa-miR-384, hsa-miR-378f, hsa-miR-6512-5p, hsa-miR-6791-3p, hsa-miR-7162-5p, hsa-miR-3135a, hsa-miR-6847-5p, hsa-miR-3189-3p, hsa-miR-4756-5p, hsa-miR-619-5p,
hsa-miR-617, hsa-miR-6773-3p, hsa-miR-5010-5p, hsa-miR-6761-5p, hsa-miR-561-3p, hsa-miR-3940-5p, hsa-let-7a-5p, hsa-miR-125b-5p, hsa-miR-6840-3p, hsa-miR-421, hsa-miR-3199, hsa-miR-455-5p, hsa-miR-4285, hsa-miR-6741-3p, hsa-miR-4776-3p, hsa-miR-5000-5p, hsa-miR-3191-3p, hsa-miR-15a-3p, hsa-miR-106b-5p, hsa-miR-3160-3p, hsa-miR-5590-3p, hsa-miR-378e, hsa-miR-5703, hsa-miR-4274, hsa-miR-7151-3p,
hsa-miR-6835-5p, hsa-miR-4284, hsa-miR-3944-5p, hsa-miR-668-3p, hsa-miR-6849-3p, hsa-miR-345-5p, hsa-miR-548b-5p, hsa-miR-200c-5p, hsa-miR-877-3p, hsa-miR-3622a-3p, hsa-miR-4292, hsa-miR-510-5p, hsa-miR-4531, hsa-miR-1295b-5p, hsa-miR-30d-3p, hsa-miR-4432, hsa-miR-5582-3p, hsa-miR-559, hsa-miR-6769b-3p, hsa-miR-3150a-3p, hsa-miR-4665-5p, hsa-miR-150-5p, hsa-miR-5697, hsa-miR-16-5p, hsa-miR-520e-3p,
hsa-miR-4638-3p, hsa-miR-889-5p, hsa-miR-6882-3p, hsa-miR-4264, hsa-miR-635, hsa-miR-7159-3p, hsa-miR-193a-5p, hsa-miR-301a-5p, hsa-miR-23a-3p, hsa-miR-6787-3p, hsa-miR-625-5p, hsa-miR-548h-3p, hsa-miR-302a-5p, hsa-miR-3652, hsa-miR-4471, hsa-miR-129-2-3p, hsa-miR-4734, hsa-miR-7854-3p, hsa-miR-4277, hsa-miR-8068, hsa-miR-105-5p, hsa-miR-92a-3p, hsa-miR-133b, hsa-miR-199a-3p, hsa-miR-6885-5p,
hsa-miR-7111-3p, hsa-miR-6077, hsa-miR-675-5p, hsa-miR-3916, hsa-let-7e-5p, hsa-miR-4291, hsa-miR-4725-3p, hsa-miR-454-5p, hsa-miR-8052, hsa-miR-4790-5p, hsa-miR-130b-3p, hsa-miR-1264, hsa-miR-182-5p, hsa-miR-5589-3p, hsa-miR-520g-3p, hsa-miR-1193, hsa-miR-6858-5p, hsa-miR-4701-3p, hsa-miR-34b-5p, hsa-miR-188-3p, hsa-miR-4703-3p, hsa-miR-6774-5p, hsa-miR-106b-3p, hsa-miR-6816-5p, hsa-miR-3672,
hsa-miR-1294, hsa-miR-1295b-3p, hsa-miR-503-5p, hsa-miR-3155a, hsa-miR-4270, hsa-miR-4319, hsa-miR-6892-3p, hsa-miR-5581-5p, hsa-miR-6873-3p, hsa-miR-6815-5p, hsa-miR-654-3p, hsa-miR-378a-3p, hsa-miR-8059, hsa-miR-637, hsa-miR-4438, hsa-miR-6501-5p, hsa-miR-6746-3p, hsa-miR-18b-5p, hsa-miR-655-5p, hsa-miR-504-5p, hsa-miR-1303, hsa-miR-3936, hsa-miR-7157-5p, hsa-miR-6763-5p, hsa-miR-4482-5p,
hsa-miR-1304-5p, hsa-miR-137-3p, hsa-miR-4688, hsa-miR-3130-5p, hsa-miR-519d-3p, hsa-miR-370-3p, hsa-miR-4305, hsa-miR-133a-5p, hsa-miR-6086, hsa-miR-4298, hsa-miR-4507, hsa-miR-219b-5p, hsa-miR-223-5p, hsa-miR-3671, hsa-miR-4680-3p, hsa-miR-590-3p, hsa-miR-4498, hsa-miR-518f-5p, hsa-miR-8075, hsa-miR-4423-5p, hsa-miR-6072, hsa-miR-1250-3p, hsa-miR-4468, hsa-miR-4271, hsa-miR-132-3p,
hsa-miR-4719, hsa-miR-605-5p, hsa-miR-3180-3p, hsa-miR-1295a, hsa-miR-574-5p, hsa-miR-2681-5p, hsa-miR-22-3p, hsa-miR-519c-3p, hsa-miR-2116-5p, hsa-miR-940, hsa-miR-3124-3p, hsa-miR-657, hsa-miR-6769a-5p, hsa-miR-6846-5p, hsa-miR-518e-5p, hsa-miR-329-3p, hsa-miR-27a-5p, hsa-miR-31-5p, hsa-miR-548ba, hsa-miR-367-5p, hsa-miR-4485-5p, hsa-miR-548aq-3p, hsa-miR-4260, hsa-miR-194-3p, hsa-miR-548ae-3p,
hsa-miR-1287-5p, hsa-miR-4668-3p, hsa-miR-3666, hsa-miR-487b-3p, hsa-miR-6853-5p, hsa-miR-6778-5p, hsa-miR-520c-3p, hsa-miR-4728-5p, hsa-miR-6836-3p, hsa-miR-4741, hsa-miR-6870-3p, hsa-miR-509-3p, hsa-miR-4761-5p, hsa-miR-6728-3p, hsa-miR-3976, hsa-miR-4480, hsa-miR-29b-2-5p, hsa-miR-1304-3p, hsa-miR-505-5p, hsa-miR-504-3p, hsa-miR-145-5p, hsa-miR-8077, hsa-miR-5704, hsa-miR-6837-5p, hsa-miR-20a-3p,
hsa-miR-5587-3p, hsa-miR-4691-5p, hsa-miR-6716-5p, hsa-let-7i-5p, hsa-miR-887-5p, hsa-miR-543, hsa-miR-193b-3p, hsa-miR-1827, hsa-miR-199a-5p, hsa-miR-892b, hsa-miR-6129, hsa-miR-3192-3p, hsa-miR-3184-5p, hsa-miR-149-5p, hsa-miR-6820-5p, hsa-miR-3927-3p, hsa-miR-195-5p, hsa-miR-548ao-5p, hsa-miR-520g-5p, hsa-miR-126-3p, hsa-miR-548d-3p, hsa-miR-6752-5p, hsa-miR-6769b-5p, hsa-miR-4644, hsa-miR-552-3p,
hsa-miR-548ak, hsa-miR-3920

microRNA set: Central carbon metabolism in cancer
